Gene list: Autism
Species: Homo sapiens
Database: Enrichr library GeDiPNet 2023
Set type: genes associated with a disease
Resource: http://gedipnet.bicnirrh.res.in/

Genes (650):
AARS1, ABAT, ACADL, ACADSB, ACE, ACSL4, ACTL6B, ADA, ADGRV1, ADM, ADNP, ADRB2, ADSL, AFF2, AGAP1, AGO1, AGTR2, AHI1, AIMP1, AKT1, ALDH1A3, ALDH5A1, ALG13, ALMS1, ANK3,
ANKRD11, AP1S2, AP2M1, AP3B2, APC, AQP4, AR, ARHGEF6, ARID1B, ARNT2, ARV1, ARVCF, ARX, ASH1L, ASIC2, ASMT, ASTN2, ASXL2, ASXL3, ATP10A, ATP1A3, ATP6V1A, ATRX, AUTS2, AVP,
AVPR1A, B3GALNT2, BAZ1B, BCKDK, BCL2, BCORL1, BDNF, BPTF, BRCA2, BRSK2, BTD, C4B, CACNA1A, CACNA1B, CACNA1C, CACNA1H, CADM1, CADPS2, CALCA, CAMK2G, CAMTA1, CARS2, CASK, CAT, CC2D1A,
CC2D2A, CCDST, CDH10, CDH9, CDK13, CDKAL1, CDKL5, CEP290, CHD1, CHD2, CHD4, CHD7, CHD8, CHRNA1, CHRNA4, CHRNA7, CHRNB2, CLCN4, CLIP1, CLIP2, CLTC, CNKSR2, CNNM2, CNTN3, CNTN4,
CNTN6, CNTNAP2, COG5, COL11A1, COL4A2, COL6A1, COMT, COP1, CP, CRADD, CRBN, CREBBP, CSDE1, CSMD3, CTCF, CTNNB1, CTNND2, CUL7, CUX2, CYFIP2, CYP19A1, DAB1, DAO, DCPS, DDX3X,
DEAF1, DHCR7, DHDDS, DHFR, DHX30, DIPK2A, DISC1, DIXDC1, DLG3, DLGAP2, DLL1, DLX1, DLX2, DMD, DNER, DNM1, DNMT3A, DOCK4, DPYD, DRD1, DRD3, DYM, EBF3, EDC3, EEF1A2,
EGF, EGR2, EHMT1, EIF4E, ELN, EN2, EP300, ERBB4, ERG, EXT1, EXT2, EZR, FAM135B, FARP2, FBN1, FBXO31, FBXO40, FER, FERRY3, FGF12, FGF14, FGFR1, FLCN, FLG, FMN2,
FMR1, FOXG1, FOXN1, FOXP1, FOXP2, FRMPD4, FRRS1L, FTSJ1, GABBR1, GABBR2, GABRA1, GABRA2, GABRA3, GABRA4, GABRA5, GABRB1, GABRB2, GABRB3, GABRD, GABRG2, GAD1, GALNT14, GAMT, GATAD2B, GATM,
GDI1, GHR, GJA1, GJA5, GJA8, GJB2, GLO1, GNAO1, GNAQ, GNPTAB, GP1BB, GPR155, GPX1, GRIA1, GRIK2, GRIK4, GRIN1, GRIN2A, GRIN2B, GRIN2D, GRM8, GSPT2, GSTM1, GSTP1, GTF2I,
GTF2IRD1, GUCY1A2, GZMB, HCFC1, HCN1, HDAC4, HDAC8, HDLBP, HECW2, HERC2, HESX1, HIRA, HIVEP2, HLA-A, HLA-DRB1, HNF1B, HNMT, HNRNPH2, HOOK2, HOXA1, HOXD11, HRAS, HTN1, HTR1B, HTR1D,
HTR2A, HTR3A, HTR3C, HTR5A, HUWE1, IFNG, IGF1, IGF2, IGFBP3, IL10, IL13, IL15, IL1RAPL1, IL1RN, IL2, IL4, IL5, IL6, IMMP2L, INPP1, IQSEC2, IRAK1BP1, ITGA4, ITGB3, JAKMIP1,
JMJD1C, KAT8, KCNA1, KCNA2, KCNAB2, KCNB1, KCND2, KCNMA1, KDM5B, KDM5C, KDM6B, KIF1A, KLLN, KMT2A, KMT2C, KMT2E, KMT5B, LAMA1, LAMB1, LASP1, LEP, LHX1, LIMK1, LINS1, LIPG,
LMAN2L, LZTR1, MACROD2, MACROD2-AS1, MAGEL2, MAN1B1, MAOA, MAOB, MAPK10, MAPK3, MARK1, MAST1, MBD3, MBD4, MBOAT7, MCC, MCTP2, MECP2, MED12, MED13, MED13L, MED23, MED25, MEF2C, MEFV,
MEIS2, MET, METTL23, MID2, MIF, MIR106B, MIR23A, MSNP1, MSTO1, MT-CO1, MT-CO2, MT-CO3, MT-ND1, MT-ND4, MT-ND5, MT-ND6, MT-TF, MT-TH, MT-TL1, MT-TQ, MT-TS1, MT-TS2, MT-TW, MTF1, MTHFR,
MTOR, MYO1D, NAA10, NAA15, NAGA, NAGLU, NAV3, NBEA, NDP, NDST1, NECAP1, NELL1, NEUROD2, NEXMIF, NF1, NHS, NIPBL, NLGN1, NLGN3, NLGN4X, NONO, NOS2, NPAS2, NR4A2, NRCAM,
NRP2, NRXN1, NRXN2, NRXN3, NSD1, NSUN2, NTF3, NTF4, NTRK2, NUS1, OPHN1, OTUD6B, OTX2, OXT, OXTR, PACS1, PACS2, PAH, PAK3, PARD3B, PARS2, PASK, PAX6, PC, PCDH10,
PCDH15, PCDH19, PCGF2, PDE4A, PDE4B, PDE4D, PECAM1, PER1, PGAP1, PGAP2, PGAP3, PHIP, PIGC, PIGG, PIGL, PIGO, PIGP, PIGQ, PIGV, PIGW, PIGY, PIK3CA, PIK3CG, PITX1, PKMP1,
PKP2, PLA2G4A, PLAUR, PLD5, PLXND1, PNKP, POGZ, POLA1, POLG, POMC, POMT1, PON1, POU3F3, POU6F2, PPL, PPM1D, PPP2CA, PPP2R1A, PPP3CA, PRDM16, PRF1, PRKAR1A, PRKCB, PRKN, PRL,
PRLR, PROKR2, PRR12, PRSS12, PTCHD1, PTEN, PTGS2, RAB11FIP5, RAB39B, RAC1, RAD21, RAI1, RALA, RASSF5, RBFOX1, REEP3, RELN, RERE, REV3L, RFC2, RIMS1, RLIM, RNF135, RNF8, ROBO1,
ROBO2, ROBO3, ROBO4, RORA, RPH3AL, RPL10, RPS23, RPS6KA3, RREB1, RSRC1, RSRC2, RYR1, SARS1, SATB2, SCAMP5, SCN1A, SCN1A-AS1, SCN1B, SCN2A, SCN3A, SCN7A, SCN8A, SCN9A, SCT, SDHB,
SDHC, SDHD, SDK1, SEC23B, SEC24C, SEMA3E, SEMA5A, SERPINE1, SETD2, SETD5, SEZ6L2, SGSH, SH2B1, SHANK1, SHANK2, SHANK3, SIK1, SIM1, SIN3A, SKI, SLC13A5, SLC19A1, SLC1A2, SLC1A3, SLC22A15,
SLC22A3, SLC23A2, SLC25A12, SLC25A22, SLC35A3, SLC35C1, SLC39A11, SLC40A1, SLC44A3-AS1, SLC45A1, SLC6A1, SLC6A4, SLC6A8, SLC9A6, SLC9A7, SLC9A9, SMC1A, SMC3, SND1, SNRPN, SNTG2, SNX14, SON, SORCS1, SOX11,
SOX2, SOX3, SPECC1L, SRD5A3, SRY, ST3GAL3, ST8SIA2, STAG2, STATH, STEEP1, STK39, STS, STX1A, STX1B, STXBP1, STXBP6, SYN1, SYNE2, SYNGAP1, SYNJ1, SYP, SZT2, TAF1, TAF1C, TBC1D24,
TBL1XR1, TBL2, TBR1, TBX1, TBX2, TCF20, TCF4, TCN2, TDO2, TECR, TET3, TF, THOC2, TLK2, TM4SF20, TMCO1, TMEM132B, TMEM138, TMEM216, TMEM231, TMEM237, TMLHE, TNFRSF1B, TNIK, TPH2,
TRAF7, TRAK1, TRAPPC9, TRIM33, TRIM8, TRIO, TRIP12, TRPM3, TRPS1, TRRAP, TSC1, TSC2, TSPAN7, TUSC3, UBA5, UBE2H, UBE3A, UBTF, UFD1, UPB1, UPF3B, USP27X, USP9X, VAMP2, VIP,
VLDLR, VWA8, WARS2, WASHC4, WDFY4, WFS1, WNT2, WWOX, XDH, XPC, YEATS2, YWHAG, ZBTB16, ZBTB20, ZC3H14, ZMIZ1, ZMYND11, ZNF292, ZNF41, ZNF423, ZNF462, ZNF711, ZNF713, ZNF81, ZNF827
